Transcription factor: CTR9 (CTR9 component of Paf1/RNA polymerase II complex)
Species: Homo sapiens
Database: TransmiR v3, ChIP-seq

Level 1: binding at a predicted promoter (26):
hsa-mir-1226, hsa-mir-6810, hsa-mir-10396a, hsa-mir-10401, hsa-mir-6724-1, hsa-mir-7705, hsa-mir-3193, hsa-mir-4519, hsa-mir-4737, hsa-mir-3648-2, hsa-mir-4677, hsa-mir-10398, hsa-mir-6724-3, hsa-mir-3652, hsa-mir-3143, hsa-mir-6724-4, hsa-mir-1248, hsa-mir-3648-1, hsa-mir-548al, hsa-mir-4477a, hsa-mir-12136, hsa-mir-4666a, hsa-mir-4738, hsa-mir-8078, hsa-mir-10396b,
hsa-mir-4498

Level 2: binding at a promoter supported by high-throughput data (22):
- hsa-mir-4781
- hsa-mir-4512
- hsa-mir-6806
- hsa-mir-3654
- hsa-mir-103a-1
- hsa-mir-4663
- hsa-mir-6889
- hsa-mir-579
- hsa-mir-7108
- hsa-mir-647
- hsa-mir-4449
- hsa-mir-1914
- hsa-mir-3909
- hsa-mir-4485
- hsa-mir-3607
- hsa-mir-6848
- hsa-mir-3941
- hsa-mir-6850
- hsa-mir-7110
- hsa-mir-3176
- hsa-mir-937
- hsa-mir-5587
